Organism: Homo sapiens
Source: miEAA, miRBase Seed family mature

microRNAs (1):
hsa-miR-3202

microRNA set: GGAAGGG
